# Nasopharyngeal carcinoma

Organism: Homo sapiens
Source: DisGeNET, all sources
Class: Neoplastic Process

Score 0.3 or more (22):
- TP53 (tumor protein p53)
- CDKN2B-AS1 (CDKN2B and CDKN2A antisense cis and trans regulatory RNA 1)
- CCND1 (cyclin D1)
- CDKN2A (cyclin dependent kinase inhibitor 2A)
- CLCN3 (Cl-/H+ antiporter 3)
- ERCC1 (ERCC excision repair 1, endonuclease non-catalytic subunit)
- MMP2 (matrix metallopeptidase 2)
- PIK3CA (phosphatidylinositol-4,5-bisphosphate 3-kinase catalytic subunit alpha)
- PTEN (phosphatase and tensin homolog)
- ERBB2 (erb-b2 receptor tyrosine kinase 2)
- KRAS (KRas proto-oncogene, GTPase)
- NFKBIA (NFKB inhibitor alpha)
- SOD2 (superoxide dismutase 2)
- ARID1A (AT-rich interaction domain 1A)
- AKT2 (AKT serine/threonine kinase 2)
- CSTA (cystatin A)
- MST1R (macrophage stimulating 1 receptor)
- BAP1 (BRCA1 associated deubiquitinase 1)
- MIR346 (microRNA 346)
- ERBB3 (erb-b2 receptor tyrosine kinase 3)
- SYNE1 (spectrin repeat containing nuclear envelope protein 1)
- COX7B2 (cytochrome c oxidase subunit 7B2)

Score 0.1 to 0.3 (142):
- HLA-A (major histocompatibility complex, class I, A)
- CDH1 (cadherin 1)
- HLA-B (major histocompatibility complex, class I, B)
- MECOM (MDS1 and EVI1 complex locus)
- CLPTM1L (CLPTM1 like)
- ABO (ABO, alpha 1-3-N-acetylgalactosaminyltransferase and alpha 1-3-galactosyltransferase)
- GABBR1 (gamma-aminobutyric acid type B receptor subunit 1)
- ITGA9 (integrin subunit alpha 9)
- TNFRSF19 (TNF receptor superfamily member 19)
- CDK10 (cyclin dependent kinase 10)
- CHRNA3 (cholinergic receptor nicotinic alpha 3 subunit)
- COL1A1 (collagen type I alpha 1 chain)
- FGFR2 (fibroblast growth factor receptor 2)
- SMAD7 (SMAD family member 7)
- KITLG (KIT ligand)
- MSMB (microseminoprotein beta)
- MTAP (methylthioadenosine phosphorylase)
- RAD51B (RAD51 paralog B)
- PSCA (prostate stem cell antigen)
- PDLIM5 (PDZ and LIM domain 5)
- DRAIC (downregulated RNA in cancer, inhibitor of cell invasion and migration)
- CASC15 (cancer susceptibility 15)
- ACTA2 (actin alpha 2, smooth muscle)
- ADH1B (alcohol dehydrogenase 1B (class I), beta polypeptide)
- AFG3L1P (AFG3 like matrix AAA peptidase subunit 1, pseudogene)
- AKT1 (AKT serine/threonine kinase 1)
- ALDH2 (aldehyde dehydrogenase 2 family member)
- BAK1 (BCL2 antagonist/killer 1)
- BARD1 (BRCA1 associated RING domain 1)
- BCL2 (BCL2 apoptosis regulator)
- BMI1 (BMI1 proto-oncogene, polycomb ring finger)
- CALCR (calcitonin receptor)
- CALR (calreticulin)
- CASP3 (caspase 3)
- CD44 (CD44 molecule (IN blood group))
- CDK4 (cyclin dependent kinase 4)
- CTBP2 (C-terminal binding protein 2)
- CTNNB1 (catenin beta 1)
- EGFR (epidermal growth factor receptor)
- EZH2 (enhancer of zeste 2 polycomb repressive complex 2 subunit)
- NR5A2 (nuclear receptor subfamily 5 group A member 2)
- GSTM1 (glutathione S-transferase mu 1)
- HIF1A (hypoxia inducible factor 1 subunit alpha)
- IL6 (interleukin 6)
- CXCL8 (C-X-C motif chemokine ligand 8)
- IL10 (interleukin 10)
- IL18 (interleukin 18)
- IRF4 (interferon regulatory factor 4)
- LSP1 (lymphocyte specific protein 1)
- MDM2 (MDM2 proto-oncogene)
- MMP1 (matrix metallopeptidase 1)
- MMP9 (matrix metallopeptidase 9)
- MT1A (metallothionein 1A)
- MT-CO2 (mitochondrially encoded cytochrome c oxidase II)
- MYC (MYC proto-oncogene, bHLH transcription factor)
- NPC1 (NPC intracellular cholesterol transporter 1)
- PIK3CB (phosphatidylinositol-4,5-bisphosphate 3-kinase catalytic subunit beta)
- PIK3CD (phosphatidylinositol-4,5-bisphosphate 3-kinase catalytic subunit delta)
- PIK3CG (phosphatidylinositol-4,5-bisphosphate 3-kinase catalytic subunit gamma)
- POU5F1B (POU class 5 homeobox 1B)
- MAPK1 (mitogen-activated protein kinase 1)
- PSMB9 (proteasome 20S subunit beta 9)
- PTGS2 (prostaglandin-endoperoxide synthase 2)
- SLC6A8 (solute carrier family 6 member 8)
- SLC22A3 (solute carrier family 22 member 3)
- SOX2 (SRY-box transcription factor 2)
- STAT3 (signal transducer and activator of transcription 3)
- ETF1P1 (eukaryotic translation termination factor 1 pseudogene 1)
- HNF1B (HNF1 homeobox B)
- TERT (telomerase reverse transcriptase)
- TGFB1 (transforming growth factor beta 1)
- TNF (tumor necrosis factor)
- TYR (tyrosinase)
- VEGFA (vascular endothelial growth factor A)
- VIM (vimentin)
- XRCC1 (X-ray repair cross complementing 1)
- ZNF230 (zinc finger protein 230)
- BSND (barttin CLCNK type accessory subunit beta)
- PLA2G6 (phospholipase A2 group VI)
- JRK (Jrk helix-turn-helix protein)
- PDLIM7 (PDZ and LIM domain 7)
- FARP2 (FERM, ARH/RhoGEF and pleckstrin domain protein 2)
- IKZF1 (IKAROS family zinc finger 1)
- NPC2 (NPC intracellular cholesterol transporter 2)
- SPINT2 (serine peptidase inhibitor, Kunitz type 2)
- RASSF1 (Ras association domain family member 1)
- SP140 (SP140 nuclear body protein)
- LMTK2 (lemur tail kinase 2)
- TNRC6B (trinucleotide repeat containing adaptor 6B)
- PHLDB1 (pleckstrin homology like domain family B member 1)
- EHBP1 (EH domain binding protein 1)
- MLYCD (malonyl-CoA decarboxylase)
- ARL2BP (ARF like GTPase 2 binding protein)
- SMUG1 (single-strand-selective monofunctional uracil-DNA glycosylase 1)
- PRKD2 (protein kinase D2)
- CD274 (CD274 molecule)
- OSGIN1 (oxidative stress induced growth inhibitor 1)
- BPIFA1 (BPI fold containing family A member 1)
- RTEL1 (regulator of telomere elongation helicase 1)
- TMEM8B (transmembrane protein 8B)
- ACOXL (acyl-CoA oxidase like)
- APOM (apolipoprotein M)
- GRAMD1B (GRAM domain containing 1B)
- STAMBPL1 (STAM binding protein like 1)
- EEFSEC (eukaryotic elongation factor, selenocysteine-tRNA specific)
- THADA (THADA armadillo repeat containing)
- FKRP (fukutin related protein)
- POLR1HASP (POLR1H antisense, pseudogene)
- RNF146 (ring finger protein 146)
- ARID5B (AT-rich interaction domain 5B)
- RHPN2 (rhophilin Rho GTPase binding protein 2)
- POU2AF3 (POU class 2 homeobox associating factor 3)
- HYKK (hydroxylysine kinase)
- OSCP1 (organic solute carrier partner 1)
- PIGU (phosphatidylinositol glycan anchor biosynthesis class U)
- CCDC26 (CCDC26 long non-coding RNA)
- PADI6 (peptidyl arginine deiminase 6)
- COLCA1 (colorectal cancer associated 1)
- MIR205 (microRNA 205)
- GGNBP1 (gametogenetin binding protein 1 (pseudogene))
- MIR4435-2HG (MIR4435-2 host gene)
- MAP1LC3B2 (microtubule associated protein 1 light chain 3 beta 2)
- CASC16 (cancer susceptibility 16)
- EMBP1 (embigin pseudogene 1)
- CASC8 (cancer susceptibility 8)
- NBAT1 (neuroblastoma associated transcript 1)
- CASC11 (cancer susceptibility 11)
- COMMD3-BMI1 (COMMD3-BMI1 readthrough)
- RTEL1-TNFRSF6B (RTEL1-TNFRSF6B readthrough (NMD candidate))
- PCAT1 (prostate cancer associated transcript 1)
- CCAT2 (colon cancer associated transcript 2)
- PRNCR1 (prostate cancer associated non-coding RNA 1)
- LINC01416 (long independently transcribed non-coding RNA 1416)
- LINC02143 (long independently transcribed non-coding RNA 2143)
- PTCSC2 (papillary thyroid carcinoma susceptibility candidate 2)
- LINC01496 (long independently transcribed non-coding RNA 1496)
- CASC19 (cancer susceptibility 19)
- LINC02571 (long independently transcribed non-coding RNA 2571)
- MTCO2P12 (MT-CO2 pseudogene 12)
- LOC108004545
- CNE-2
- H3P10 (H3 histone pseudogene 10)

Score below 0.1, mostly text-mined (1389):
ELANE, CXCR4, ZMYND10, AFAP1-AS1, DNMT1, EGF, EPHB2, HLA-DRB1, IFNG, UBE2N, KLF4, BRD7, ATM, CRP, CYP2E1, EIF4E, FOXM1, GSTT1, IGF1, JAK2, CCL2, SPP1, NR4A3, MTA1, COL18A1,
MIR141, MIR18A, MIR203A, MIR29C, FHIT, FN1, IGF1R, LTF, PTPN6, RELA, SATB1, NR0B2, BPIFB1, MALAT1, MIR21, ALB, DAPK1, GSK3B, HSPB1, IFI27, IL1A, IL1B, JUN, MET, NOTCH1,
PCNA, PSMD9, SKP2, SYT1, TLR3, WNT5A, XRCC3, ABCG2, ZEB2, DLEC1, DLC1, ZNRD2, DCTN6, CADM1, CFAP45, TMED7, GDE1, ADAMTS9, GORASP1, WNK1, RBM45, NEAT1, TICAM2, MIR145, MIR150,
MIR155, MIR29A, MIR34B, TMED7-TICAM2, H3P23, ANXA1, ANXA2, APP, CAPNS1, CCK, CDC42, CHEK1, CR2, EGR1, ELAVL2, FASN, HLA-C, HLA-E, HSPA4, HSPA5, IFNA1, IFNA13, KRT19, STMN1, MMP7,
NFKB1, NME1, OGG1, PEBP1, PIN1, MAPK3, MAPK8, PLAAT4, SPARC, STAT1, TRBV20OR9-2, TWIST1, WNT2B, HMGA2, DYNLL1, TNFSF10, PROM1, MDC1, NUAK1, COPS5, TRIM29, PDCD4, LINC00312, ZBTB7A, TRPM7,
TWSG1, FSD1, BCL2L12, FSD1L, MIR122, MIR125A, MIR146A, MIR15A, MIR183, MIR185, MIR214, MIR31, MIR34A, MIR34C, ZFAS1, MIR324, MICA, ACTB, PARP1, AGER, APC, FAS, AQP3, ATR, BCL3,
BRCA1, CA9, CASP9, CAV1, CDKN1A, CCR7, CLDN7, CREBBP, MAPK14, DHCR24, EDN1, EIF4EBP1, ERCC2, ETS1, FCER2, FOXC1, FLOT2, SFN, GSTM2, GSTP1, HMGB1, HNRNPK, HSP90AA1, HTC2, IFNB1,
IL2, IL17A, ITGB1, LGALS9, EPCAM, SMAD3, MGMT, MIF, MLLT3, MMP3, MMP13, MMP14, MMP19, NUCLEOLIN, NOS2, YBX1, PDK1, SERPINF1, PLK1, PTK2, PVT1, RAD51, RAN, REG1A, CCL5,
CXCL12, SLPI, FSCN1, TAFAZZIN, ZEB1, TGFBI, TGFBR2, THBS1, THY1, TNFAIP3, EZR, AIMP2, ARHGEF7, SQSTM1, CLDN1, POSTN, WIF1, RIGI, HPGDS, F11R, FOXP3, ING4, RSF1, TLR9, PINX1,
PNPLA2, DANCR, ROBO3, MTDH, FOXQ1, ANTXR2, MIR10B, MIR142, MIR143, MIR144, MIR148A, MIR149, MIR152, MIR20A, MIR200C, MIR30A, MIR93, MIR342, MIR449A, MIR497, UCA1, MIR449B, HOTAIR, CD24, AGT,
AGTR1, ALDH1A1, ALPI, ALPP, APEX1, APOA1, BMAL1, ASS1, ATF1, B2M, BCAT1, BMP2, DST, BRAF, BRCA2, FMNL1, CCNB1, CD80, CD38, CD40, CD47, CD63, CD68, CDK1, CDH2,
CHUK, CKS1B, COL11A2, KLF6, COX8A, CPOX, CPT1A, CRK, CSF1R, CSF2, CCN2, CTLA4, CYP2A6, DAB2, DAP, ACE, DECR1, TIMM8A, DHFR, DNMT3B, ATN1, E2F1, E2F3, TYMP, EDNRA,
EDNRB, EPHA2, EMP2, ESR1, PTK2B, FGF2, FGFR1, FGFR3, FOXC2, FOXO1, FOXO3, FLT1, FOLR1, MTOR, XRCC6, H2AX, HDAC2, HGF, FOXA1, HOXC6, HRAS, HSPA1A, HSPA1B, HSPA2, HSPB2,
IAPP, ICAM1, IGFBP6, CXCR2, IL16, CXCL10, ITGA6, CD82, KDR, KIF2A, LASP1, LDHA, LMNA, MAD2L1, SMAD2, MCL1, MLH1, MMP12, ABCC1, MXI1, MYH9, NBN, NOS3, NOTCH3, NRF1,
PRKN, PIGR, PIK3R1, PIK3R2, PML, PPARD, PPIA, SRGN, PRKAA1, PRKAA2, PRKAB1, PRKCA, MAP2K1, MAP2K6, MAP2K7, PTPN12, MOK, RARRES1, RBL2, ROCK1, ROS1, RPL37A, RRAD, RRM2, S100A4,
SAA1, CCL3, MAP2K4, SLC2A1, SLC5A5, SOAT1, SRC, TRIM21, SST, STAT2, STAT5A, SYK, ADAM17, TCF4, HNF1A, TMBIM6, TFAP2A, THRA, TIAM1, TIMP3, TLN1, TLR4, TNFAIP2, TP73, CRISP2,
TYMS, UCHL1, VIP, VTN, XIST, XPA, XPC, TFPI2, FOSL1, TKTL1, ULK1, PPM1D, EIF3A, BECN1, IQGAP1, SPHK1, HSPB3, GPRC5A, CBFA2T2, NOLC1, CD163, SLIT2, COX5A, GRAP2, TELO2,
SCO2, ZMPSTE24, NDRG1, RACK1, AHSA1, PDPN, LILRB1, FSTL1, USP22, PPP1R13B, AMACR, SNHG1, FJX1, BRMS1, RNF19A, POLDIP2, SETD2, EEF2K, LEF1, UBAP1, PLAC8, ETV7, MED15, RTRAF, IL17D,
PPP1R12C, LAPTM4B, NLRP2, URGCP, CHFR, SLC12A9, PCDH10, OVOL2, KMT2C, AFAP1, MARCKSL1, WLS, MAGT1, ECRG4, SPZ1, RERG, SLCO6A1, MIPOL1, DACT2, PRSS55, IL27, EWSAT1, LINC00319, GSTK1, LINC01194,
MIRLET7C, MIR100, MIR130A, MIR17, MIR184, MIR192, MIR19B1, MIR200A, MIR206, MIR23A, MIR98, MIR99A, MIR135B, MIR151A, MIR328, MIR335, MIR423, MIR429, MIR451A, MIR491, MIR494, MIR506, MIR608, MIR630, MIR663A,
LINC00460, MIR940, MIR663B, THORLNC, CCAT1, LINC00210, CASC9, ABCA1, ABL1, ACVRL1, APLNR, ALCAM, ANGPT1, ANXA5, ANXA6, ANXA7, BIRC2, BIRC3, XIAP, BIRC5, APRT, FASLG, SHROOM2, ARF6, ARSA,
ART1, ASNS, SERPINC1, ATF3, ATOX1, ATP5F1B, ATP6V1E1, KIF1A, BACH1, BAX, BCL2A1, BCL2L1, PRDM1, BLM, BSG, BST2, BTF3, BTG1, BUB1B, TSPO, C5AR1, CA2, DDR1, CAD, CALCA,
CAST, CASP1, CASP8, RUNX3, CCND2, CCNE1, CCNG1, CCNG2, CD1C, CD5L, MS4A1, CD86, CD58, CD69, CD70, CD79A, CDC6, CDC25C, CDH4, CDH6, CDH13, CDK3, CDK5, CDKN1B, CDKN1C,
CDKN2B, CDKN2D, CDKN3, CDR1, CEBPD, CEL, CFL2, CFTR, CHRM3, CHRNA5, CIRBP, CKMT1B, CLC, CLU, ABCC2, COL17A1, MAP3K8, COX7B, CPE, CR1, ATF2, CRYAB, CSE1L, CTSD, CYBB,
CYLD, DACH1, DFFB, NQO1, DNASE1, DRD1, DRD2, DUSP6, E2F2, EBF1, LPAR1, S1PR3, EFNA2, EIF2S1, EIF4G1, ELAVL1, ELF1, ELF3, ENO1, EP300, ETV6, F2, F2R, F2RL1, F9,
FBLN2, EFEMP1, GPC4, FGF3, FGF11, FGR, FH, FLNA, FOS, FOSB, FOSL2, GALC, GATA4, KAT2A, GEM, GFAP, GFPT1, GGT1, GJA1, GNA12, CXCR3, GPT, GPX2, GRIN2A, GUSB,
HBB, SERPIND1, HDAC1, HDGF, HLA-DOA, HLA-DPB1, HLA-DQA1, HLA-DRB4, HLA-F, HMOX1, HNRNPA2B1, HOXA2, HOXA10, HOXC8, HP, AGFG1, HES1, HSF1, HSPE1, HTR1B, IRF8, IFN1@, IFNA2, IFNA17, IGF2,
IGFBP1, IGFBP3, IL1RN, IL2RA, IL3RA, IL4, IL5, IL6ST, IL13, ILF2, ILF3, ILK, IMPDH2, INSM1, IRF2, IRF6, IRF7, ISG20, ITGA2, ITGA3, ITGA5, ITGAV, JAK1, JUNB, JUND,
KIR3DL1, KISS1, KIT, KLRC2, KRT1, KRT5, KRT6A, KRT14, LAMP1, LDLR, LGALS1, LIFR, LIMK1, VWA5A, LTA, LTBP2, LTBP3, LTBR, SMAD4, MAPT, MAS1, MCAM, MCM4, MDK, MAP3K3,
MAP3K5, MFAP1, CIITA, CXCL9, MIP, FOXO4, NR3C2, MRC1, MRE11, MSH3, MST1, MT2A, MTHFR, MTTP, MMUT, MVD, MYCL, MYLK, MYO5B, NDUFB8, NEDD4, NEDD8, NEDD9, NEK2, NFATC2,
NFE2L2, NFKBIB, NGFR, NHS, GNE, NNMT, NOS1, NOTCH2, NPAS2, NPM1, NTRK2, ROR1, DDR2, NR4A2, OPCML, OPRD1, OSM, CLDN11, OVOL1, SERPINE1, SERPINB2, PAK1, PAWR, PCDH8, PDCD1,
PECAM1, PFDN1, PFKFB3, ABCB1, PHB1, PIM1, PKM, PLA2G1B, PLAT, PLSCR1, PMS2, POLD1, POLG, POU2F2, POU3F3, POU5F1, PPARA, PPP1R10, PPP2R2B, PPP2R2C, PRKCB, PSMD8, PTAFR, PTHLH, PTMA,
PTMAP4, QSOX1, PTPN11, PTPRG, RAB27B, RAF1, RAP1A, RARS1, RASA1, RBM3, RBP1, OPN1LW, RFC2, RNASE3, RPA1, RPA3, RPE65, RPL41, RPN2, RPS27A, RRAS, S100A6, S100A9, S100P, SAI1,
ATXN1, CCL4, CCL18, CCL21, CCL25, CXCL5, XCL1, SDC1, SELP, SFRP1, SFRP2, SIAH1, STIL, SLC16A1, SLC22A2, SNAI2, SMPD1, SNAI1, SOD1, SOX1, SOX4, SOX5, SOX10, SOX11, SP1,
SRI, SREBF1, SSRP1, SSX2, STAR, STAT5B, STC1, STK11, TAP1, TAT, TBP, TBX2, TCF3, TCF7L2, PRDX2, TERC, TF, TGFBR1, THBD, TIMP2, TKT, TLR2, TLR5, TSPAN8, TM7SF2,
TOP2A, TPD52, TRAF1, TRAF2, TRAF3, TRAF6, HSP90B2P, TRIP6, TRPC1, TSG101, TXN, UBE2B, UBE2E2, UGT2B17, NR1H2, UVRAG, VCAM1, VCP, VDR, VEGFC, VHL, WNT7A, XBP1, XBP1P1, XRCC2,
YY1, YWHAZ, ZFX, ZIC2, ZNF726P1, ZNF154, TRIM26, ZFAND5, PRDM2, USP7, DEK, PLA2G7, BRD3, PTP4A2, CDK2AP1, CDR3, MLRL, NRIP1, COLQ, FZD4, MAD1L1, RECK, CUL3, HAT1, YARS1,
MKNK1, STC2, TP63, NCOA1, NUMB, EIF3D, ABCC3, RIPK1, TNFSF9, RAB11A, TNFRSF6B, TNFRSF11A, TNFRSF10B, TNFRSF10A, TRIM24, INPP4B, NRP1, CFLAR, NR1I2, EIF2B5, TIMELESS, BCL10, BTRC, SELENBP1, NOL3,
CLDN2, AURKB, UBE2L6, RPS6KA5, CACNA2D2, MAPKAPK2, SOCS6, TRIP10, LHX2, IL27RA, ATG5, CCL4L2, CLOCK, RGS6, ISG15, KDM4A, DCAF1, SETDB1, MAFB, HDAC6, BCL2L11, ABCC5, DNM1L, TSPAN1, RAD50,
KIF20A, LRPPRC, TRIM28, DHRS2, FLOT1, HCG9, UBE4B, PRMT5, MAD2L2, TACC3, FBLN5, CIB2, KAT5, AGR2, SIVA1, IGF2BP1, CELF2, CXCR6, CHL1, NES, CCL27, HPSE, HCP5, GADD45G, MORF4L1,
PRDX3, ERP29, CKAP4, IMMT, IL24, UBE2C, WDR5, PLAAT3, PKP3, TUSC2, OIP5, NID2, IKZF3, MRAS, HSPA4L, RAB11FIP2, ATG14, KLRK1, MMRN1, CD93, RAB18, SIRT2, NT5C2, SMG1, ZNF609,
ZNF423, TBC1D9, KANK1, CYFIP1, NBEAL2, SUN1, LARS2, DICER1, SIRT1, ICMT, CES3, DAAM2, MORC3, SRRM2, RBFOX2, LPAR3, ZMYND8, BACE1, NAA80, TXN2, EGFL6, LRIG1, SLITRK5, TES, PHGDH,
VPS33B, INTS6, LATS2, RGS17, HBP1, BEX3, NOX1, FOXP1, BBC3, DKK3, AGO2, PCDH17, RBMS3, GOLIM4, SLCO1B3, NKIRAS2, RGCC, ATAD2, UBE2T, DROSHA, GRHL1, ICOS, CD209, RRM2B, CD207,
NOX4, ASCC1, RMDN1, NIN, PHF20, TLR7, RSRC1, DACT1, UBR5, CSAD, TRIAP1, SIRT6, ACKR4, IL23A, TMBIM4, CYB5R2, NLK, WWOX, LUC7L3, GALNT7, PTOV1, RIPK4, ANLN, PRR13, KRT20,
ADAMTSL4, OTUD4, XAF1, KLHDC4, CFAP46, TUG1, SLC52A1, FEZF2, WRAP53, RMDN3, FAIM, FBXW7, STYK1, MEG3, SLC39A4, DEPDC1, SYBU, CDC37L1, N4BP2, AGK, CACNA2D3, KDM3A, PAG1, USE1, PBK,
MYDGF, TEX11, EIF5A2, BDH2, ACKR3, AKR1B10, CCNL1, PCBP4, TIGAR, PLAAT1, LPAR5, RTN4, SALL4, SCYL1, INTS2, SEMA6A, DPP10, CIP2A, CXCL16, PRDM13, LGR6, MIIP, GAS5, NEUROG2, LRRC4,
TMPRSS3, CENPH, RTN4R, ANTKMT, BRCC3, MUL1, TBL1XR1, SUV39H2, ZNF750, RERGL, ZNF671, CCDC170, FBXO11, TET1, TSGA10, MAP1LC3B, TLR10, NETO2, ARHGAP24, RASSF5, SOX7, YPEL3, ITCH, TM2D2, RASSF4,
TMPRSS13, ZNRF3, RPAIN, NICN1, ELOF1, MAML2, LZTS2, HOPX, FOXD2-AS1, HAVCR2, SNHG7, SNHG12, LMLN, ATG16L2, SLC25A21, SAPCD2, TICRR, STARD13, IL33, FMNL3, GGTLC1, SCGB3A1, MYOCD, PRRT2, PLCD3,
LARP4, AZIN2, NLRP3, CARD16, RBP7, MRGPRF, SSX2IP, MRGPRX3, MRGPRX4, TMC1, ZNF488, FGD4, MTFMT, SGSM1, CPEB2, GPR151, RAET1E, CKS1BP7, ARHGAP42, RTN4RL1, ARK2N, IL23R, PLB1, RMDN2, NIPAL1,
SHISA3, DAB2IP, FEZF1-AS1, CBLL2, OXER1, RASSF6, CLEC4C, GPHA2, ADAMTS18, APOBEC3A, RBM24, GPRC6A, MAPK15, NPCA1, MRGPRX1, H19, OR10A4, LYPD5, ZFP82, MIR23AHG, STPG4, DLX6-AS1, MGR6, CELIAC2, GADL1,
LOC344967, MACC1, SOX2-OT, LINC01116, CA13, TIPE3, CCL4L1, SMIM10L2A, BCRP2, SPINK6, MIRLET7G, MIR129-2, MIR134, MIR139, MIR15B, MIR188, MIR196A2, MIR199B, MIR19A, MIR200B, MIR210, MIR212, MIR222, MIR223, MIR23B,
MIR24-1, MIR25, MIR27A, MIR27B, MIR28, MIR296, MIR299, MIR29B1, MIR29B2, MIR30E, MIR32, MIR320A, MIR7-1, MIR7-2, MIR7-3, MIR96, MIR17HG, HCG18, PIM3, VN1R17P, GPR166P, XRCC6P5, MIR148B, MIR338, MIR371A,
MIR372, MIR374A, MIR375, MIR378A, MIR379, MIR383, MIR384, MIR425, CKMT1A, NBDY, MIR18B, MIR146B, MIR495, MIR499A, MIR504, MIR483, SEPTIN7P2, POU5F1P3, SMIM10L2B, POU5F1P4, LINC00520, GGTLC5P, SNHG20, MIR539, MIR544A,
MIR572, MIR577, MIR597, MIR613, MIR615, MIR625, MIR629, MIR634, MIR639, MIR646, MIR92B, SSX2B, GGTLC3, GGT2P, RUMY1, GGTLC4P, MIR675, MIR216B, MIR543, LOC100129148, IRAG1-AS1, MIR1207, MIR1204, MIR1181, ZEB2-AS1,
HOTTIP, ZBED6, MIR3188, MIR4293, MIR4301, MIR3152, MIR4288, LINC01133, LINC01672, LINC00958, PXN-AS1, CASP12, MINCR, KLRC4-KLRK1, MIR4513, MIR378G, MIR4649, MIR4520-1, ERVW-4, MIR5689, MIR5579, HOXC13-AS, LINC-ROR, APOBEC3A_B, LINC01186,
PCAT7, LOC102723407, LINC01315, LOC102724197, LOC102724971, HAGLROS, CDR1-AS, SKAP1-AS2, NKILA, CNE-3, LOC110806263, MNS16A, H3P13, H3P40

UMLS: C2931822
